etodolac
Homo sapiens, DSigDB

Evidence: PubChem bioassay activity

Targets (2):
- NFE2L2 (NFE2 like bZIP transcription factor 2): Potency 10.3225 uM; Ratio Potency (uM) 57.535 uM
- ABCB1 (ATP binding cassette subfamily B member 1)
